Cell type: T helper(Th) cell, Peripheral blood
Species: Homo sapiens
Database: CellMarker 2.0
Papers: Mapping systemic lupus erythematosus heterogeneity at the single-cell level. Nature immunology 2020 (PMID 32747814)
Tissue: Peripheral blood
Condition: normal

Marker genes (2):
- RORC (RAR related orphan receptor C): experiment (PMID 32747814)
- IL17RE (interleukin 17 receptor E): experiment (PMID 32747814)
